# ZNF865 (zinc finger protein 865)

Organism: Homo sapiens
Source: ChEA3 tissue library, liver
Content: genes co-expressed with the factor in samples of this tissue

Co-expressed genes (300):
SCAF1, ZNF628, BICRA, FBRSL1, MAP3K10, CIC, CAPN15, SF3A2, ZNF579, FBRS, MED25, ZNF787, PTPN23, PPP1R37, MAP1S, WIZ, PPP6R1, CACTIN, INTS1, SETD1A, ZNF282, EPN1, U2AF2, BTBD2, DOT1L,
ZNF598, AP5Z1, TBC1D10B, PPP1R12C, RP11-958N24.1, DCAF15, RNF44, BAG6, RFX1, TNRC18, FIZ1, STRN4, TLNRD1, CRTC1, SLC12A9, SBNO2, MAP2K7, ERF, KMT5C, TNK2, ARHGDIA, GAA, ABHD16B, GMEB2, PAK4,
ZDHHC8, GSK3A, PNPLA6, CSNK1G2, AXIN1, APC2, CHERP, MED26, PLEKHM2, CLCN7, MIDN, CENPB, MYPOP, SAMD4B, TFE3, SH2B2, PITPNM1, KHSRP, CARM1, OGFR, TAF6, RAVER1, DHX34, SBF1, REXO1,
AP5B1, NDOR1, ZNF777, ZFPM1, MAP2K2, TAOK2, DVL1, PCNX3, HNRNPUL1, IRF2BP1, UBALD2, ANO8, PIP5K1C, DGKZ, SIX5, PKN1, MEX3D, CTBP1, SCRIB, SYMPK, AMDHD2, HCFC1, RP11-1212A22.1, CNOT3, ZYX,
PIAS4, PHRF1, GNB2, MAN2B1, GAK, TIGD5, ATP13A1, CTB-50L17.10, ATXN2L, PKD1P1, ARHGEF18, SH3GL1, BRF1, PIK3R2, AGAP3, NCKAP5L, SNAPC4, KLF16, ZC3H4, ANAPC2, TBKBP1, SLC26A11, CPSF1, MIB2, MAP7D1,
SH3BP5L, CLASRP, ATF6B, AP2A1, PRMT2IP, DENND4B, SAMD1, RARA, MTA1, CCDC9, EVI5L, INPP5E, BORCS8-MEF2B, POLRMT, TICAM1, FBXL19, FBXL14, AKT1S1, FAAP100, NACC1, MAP3K11, XAB2, TRIM28, KIAA0930, TRAF7,
MBD3, FAM157A, CAPN10, SIRT6, ATP6V0C, SETD1B, CC2D1A, ZNF768, SART1, TMEM259, ABCD1, HDAC5, PGAP6, MYO9B, MLLT1, PPAN-P2RY11, TESK1, RAB35, MAFG, ARAP1, PWWP2B, ZNF316, CCDC97, USF2, NCOR2,
CHTF18, E4F1, SIN3B, ZNF335, CTDP1, NELFB, ZNF213, MED22, MGRN1, CSNK1D, VARS1, FOXP4, TMEM201, UNKL, CEP131, RPS6KA4, LMF2, PRRC2A, TEPSIN, MARK4, ZNF219, TSC22D4, ZNF142, TSC2, RAPGEF1,
RNPEPL1, RABEP2, ZNF784, LSM14B, PTBP1, MINK1, UPF1, MEF2B, ULK1, FASN, SCAMP4, CIZ1, TRABD, PACS2, TTYH3, SACK1H, PKD1, BRD4, ENTREP3, ZNF319, GRN, MAU2, PRR14, SNX8, GATAD2A,
CTD-2135J3.4, NPLOC4, CABIN1, HSF1, TAF4, LONP1, RTEL1, CEBPB, ELL, HSD17B1, MED15, DNAAF5, VPS18, RAI1, LMTK1, PKD1P6, LRCH4, SMARCA4, HDAC10, LEMD2, POLD1, RANBP3, FZR1, MED24, PRR12,
AP3D1, PLEC, CUEDC1, MEGF8, GAS2L1, TSSK6, FKBP8, MGAT1, DVL3, RNF31, LZTR1, IRAK1, RHOT2, MEN1, CBX4, RBM15B, GMIP, ALDH16A1, FBXO46, PRKD2, ATG2A, TNPO2, DDX54, SOX12, RPL28,
TLE5, ZBTB22, SPINDOC, RBM42, TECPR1, C19orf47, BRAT1, TELO2, AJM1, ATXN7L3, DNM2, FRS3, USP19, GTPBP6, EHMT2, SLC38A10, KLC2, ZBTB7B, LLNLF-173C4.2, RPTOR, FLYWCH1, RP11-192H23.4, ZBTB12, ZBTB7A, INO80B
